# fibronectin binding (GO:0001968)

Organism: Rattus norvegicus
Source: miEAA, GO Annotations indirect mature

microRNAs (14):
rno-miR-124-3p, rno-miR-125a-5p, rno-miR-132-3p, rno-miR-133a-3p, rno-miR-133b-3p, rno-miR-150-5p, rno-miR-203a-3p, rno-miR-26b-5p, rno-miR-290, rno-miR-29a-3p, rno-miR-29b-3p, rno-miR-30c-5p, rno-miR-338-3p, rno-miR-664-3p
